Trichloroethanol glucuronide
Homo sapiens, Harmonizome dataset HMDB Metabolites of Enzymes

A glucosiduronic acid that has formula C8H11Cl3O7. (Chemical Entities of Biological Interest Ontology, CHEBI_35021)

Link: http://www.hmdb.ca/metabolites/HMDB42049
Set type: metabolite
Association: protein-metabolite associations by manual literature curation
Measurement: association by literature curation

Genes (18):
UGT1A1, UGT1A10, UGT1A3, UGT1A4, UGT1A5, UGT1A6, UGT1A7, UGT1A8, UGT1A9, UGT2A1, UGT2A3, UGT2B10, UGT2B11, UGT2B15, UGT2B17, UGT2B28, UGT2B4, UGT2B7
